Phenotype: Decreased circulating vitamin B2 concentration
Species: Homo sapiens
Database: Human Phenotype Ontology gene annotations
Description: The concentration of vitamin B2 in the blood circulation is below the lower limit of normal.
Identifier: HP:0100504
Synonyms: Low levels of vitamin B2; Riboflavin deficiency; Vitamin B2 deficiency
Parent terms: is a Abnormal circulating vitamin B concentration
Child terms with annotated genes: Decreased circulating vitamin B1 concentration (2)

Genes with this phenotype in their diseases (1):
- SLC52A1 (solute carrier family 52 member 1): ariboflavinosis (OMIM:615026, 1/1)

Further genes annotated to more specific terms (2):
DLAT, SIM1
